Organism: Homo sapiens
Source: ChEA3 tissue library, lymphatic
Content: genes co-expressed with the factor in samples of this tissue

Co-expressed genes (300):
ZNF737, STRBP, KRABD5, CNTRL, BPTF, TCEANC2, ZNF708, SCAF11, ESCO1, TUT4, ZNF826P, CHD2, ZNF430, ZNF626, ZNF726, QRSL1, BCL2, DDX18, NCOA3, ZNF33A, ZNF506, ZNF714, ZNF585A, ZNF793, ZNF91,
ZNF107, ZNF480, ARID4B, ZNF880, ZNF141, ZNF660, NIPBL, ZNF257, BOD1L1, UTP23, ZNF329, ATP2B1, MED1, ZNF100, ZNF184, OMA1, ZNF260, PPHLN1, ZNF766, ZFP14, UPF2, GMEB1, SMC6, PBRM1, SP140,
ZNF836, ZNF568, TRIM38, CEP135, GLYATL1B, TASL, GPATCH11, ZNF678, DMXL1, ZNF675, RAB30, TRMT10B, GPR18, GPBP1, ATRX, DDX6, SLC60A2, ZNF616, ZNF493, RAD51B, ZNF43, CTD-2245F17.3, USP34, SUDS3, ZNF350,
RRP15, SHOC2, ZNF527, ZNF418, CHD7, RHBDD1, GPALPP1, PHIP, DDX46, ZNF101, ZNF268, ZNF138, LYRM7, ZNF674, SETD2, ZFP62, ARID4A, RAB3IP, BRD10, RNGTT, CD180, FCMR, ZBTB24, PRRC2C, ZNF594,
RESF1, OSBPL11, APPL1, MORC3, CEP97, C12orf42, CENPC, ZSCAN12, CCDC174, P2RY10, SBNO1, NEMF, RP11-307A17.2, SINHCAF, ZNF66, CDK14, ZNF644, ZNF136, PHF3, SLTM, ZNF233, DDX50P1, PHC3, ZNF621, MGA,
ZNF285, ANKRD12, ZNF559-ZNF177, RBM41, XRCC2, PGBD2, ZNF226, MED28, JMJD1C, BCL11A, HDIP1, ZNF610, ZNF510, DCAF17, BANK1, RSF1, TPM3P9, ZNF397, STK17A, ZNF234, TMEM192, ZNF585B, ZNF791, ZNF860, ZMYM5,
ZSCAN29, RUNDC1, ZNF790, TLR7, MARCHF1, NSD1, THOC2, SFMBT1, AC008850.3, ZSCAN30, ICE2, ZNF441, SECISBP2L, TMEM68, SP100, TGS1, SLX4IP, CARF, ZNF382, KRR1, DHFR2, ZNF713, ZNF426, RALGPS2, HELB,
ZNF431, WDR33, KMT2E, SRRM1, ZNF570, GLRA3, TMED8, P2RX5-TAX1BP3, NRDE2, GRK3, SPG11, ITSN2, WAC, FAM13B, ZNF566, PCDHGA8, ZNF780B, CRLF3, SLC38A1, PAAF1, KDM5A, POU2F1, ZNF85, PUS10, MPV17L,
FAM177B, SRFBP1, SMARCC1, RSBN1, CEP350, PDE7A, MSH3, ZNF721, DOCK11, CYP20A1, CDC40, USF3, TMEM182, FAM133B, TREML2, ALMS1, BBX, UIMC1, ZNF546, ATF7IP, LPAR5, PHF14, CHD6, CNOT4, NIN,
AFTPH, ZNF37A, TLR6, RFX7, ZNF439, ZNF26, ZNF396, ASCC1, ARHGAP24, RILPL2, ZC3H8, RSBN1L, PPIG, TUT7, RP11-849F2.7, PPIL4, ZNF93, GABPB2, SH3KBP1, MEX3C, STAG1, CTC-281F24.3, ZNF7, ZNF623, TYW5,
DCLRE1C, RNF169, ASH1L, SKIL, UGT8, PACC1, TLR10, AC010086.1, MAP3K1, HYPK, ZNF273, PPP5D1P, PPM1K, NAA25, ICE1, RP11-102M11.1, CEP290, PHLPP2, RHOH, TTF1, SENP1, MPHOSPH8, RAB21, AKAP9, AIM2,
PDE6A, LNPEP, QTMAN, MED13, ANKRD13A, METTL2B, ZNF432, SP140L, RP11-12A2.1, SP3, ABHD18, SNX29P1, MTPAP, ZNF175, PARP15, ZNF37BP, AFF3, ZNF814, SWAP70, L2HGDH, TMEM154, UBR5, ARL17B, EFCAB5, ZNF8

Transcription factor: ZNF253 (zinc finger protein 253)
